Organism: Homo sapiens
Source: ChEA3 tissue library, liver
Content: genes co-expressed with the factor in samples of this tissue

Co-expressed genes (300):
NDE1 RNF24 CEP135 PPP1R12A SENP1 CBL PTP4A2 ORAI2 BICD2 ITPR1 TOP2B CDYL GNL3L CHST11 ISY1 KCTD10 MIS18BP1 NIN E2F3 RSF1 SNW1 IQGAP1 ATRX GNPDA2 KDM5A
CELF2 CEP128 DPP8 TNFAIP8 ARID4B USP37 PDS5B CGAS ZC3HAV1L RNF4 NAP1L1 SWAP70 TEX10 RBBP4 BBX S100PBP RASA3 RECQL MTMR2 AGTPBP1 RP11-449H3.3 HMGXB4 CHEK1 ACTR3 RP11-382A20.3
ACAP2 HNRNPR NUP93 VEZF1 DENND4C PRR5L SLF1 RAD51B KLHL18 AHCTF1 DNM1L PIK3CG CENPK LDLRAD3 PHTF1 DHX40 CEP68 TRAFD1 PACC1 ADAM17 STARD3NL GMPS FAM13B DNTTIP2 PRKCQ
ZNF430 SBNO1 TAOK3 STK4 DNMT1 SMC3 GIT2 SLC25A12 KMT2E SANBR PHTF2 TRDMT1 MLLT3 DR1 CAP1 ZFR RHEBL1 NSD3 POLR2M ARID2 PRPF38A CAPZA1 KIF24 KIF20B TGFBRAP1
UBXN7 BUB3 MCUB ADCY7 APOBEC3C AP3B1 IL27RA PMAIP1 LRP12 RHOA ANKRD27 PRR11 SMARCC1 CPSF6 USP33 NCOA3 RP11-705C15.2 ZBED4 MAP4K2 FLI1 TMEM67 MTPN STK17B XRCC2 NEDD1
SMC2 PRKD3 MRE11 ATP2C1 RAP1B YEATS2 FAM24B MAPRE1 MCMBP TTF2 SEPTIN7 MCM6 TPGS2 VAV3 WDR47 SDAD1P1 SPTLC2 INPP4A STRIP2 RAD18 SLC7A5P1 ZWILCH RFWD3 STIL MSH2
PCYOX1L NUP98 HACE1 PTMA MSN SMAD2 MOB1A MASTL DSTYK NDRG3 CHAF1B ZEB2 BRIP1 RP11-244H3.4 KCNQ5 USP42 USP1 PTPRE PSIP1 COA1 SLFN12 ANAPC5 HAUS6 DPF2 CBX5
PRELID3A CCP110 USP28 DCAF16 BAZ1A TATDN2P2 SPECC1 PGM2L1 MCTP2 RBM18 ZNF207 TP53BP1 NRIP3 POLE3 GLTP ESYT2 SRPK2 RABGAP1 RPAP3 BAZ1B EMSY MTF2 SUPT16H NPAT ZBTB2
SINHCAF PCNX4 RNF216 GTF3C4 CPAP BOD1L1 ZNF317 TPM3 POLA2 WAC RNF34 TICRR DYM ANKRD33B FANCB MOB3A VANGL1 MATR3 STK10 RBL1 CDC7 DPF1 WDR41 ARMC2 RO60
C4orf46 TBC1D31 TMSB4X DDHD2 G2E3 RUBCN HEATR1 ACTB TGS1 RACGAP1 LRP8 FANCI CTCF TLE4 POLD3 POLA1 DEK ECD PRKCB SLC4A1AP SSH1 SPATS2 EFTUD2 ANKLE2 METTL9
ZBTB35 RLF FIP1L1 STAT5A GINS4 TRAF5 CPSF2 SLC4A7 TCF12 PDE7A PDCL SMCHD1 AKAP10 PACRGL TDP1 PTPN12 TAF1B RLIM RSBN1 HMGN4 DHX8 CENPP HNRNPK DOK1 ZFC3H1
GPD2 APC TASOR LIN9 WASF2 CKAP2 BRAP SYK ANKRD36 SLC44A2 RASA2 KIF23 RADIL SGO2 KIF18A ZNF426 MTHFD2 AP3M2 RHOH ARL6IP6 BARD1 TLN1 SEC14L1P1 EZH2 GPATCH2L

Transcription factor: PHF20 (PHD finger protein 20)
